# ZNF852

Organism: Homo sapiens
Source: miEAA, miRTarBase mature

microRNAs (12):
- hsa-miR-1199-5p
- hsa-miR-181a-2-3p
- hsa-miR-2114-3p
- hsa-miR-4252
- hsa-miR-4438
- hsa-miR-4740-3p
- hsa-miR-6504-3p
- hsa-miR-6751-3p
- hsa-miR-6807-5p
- hsa-miR-6823-3p
- hsa-miR-6889-3p
- hsa-miR-7151-3p
